# PMC8046804-41467 2021 22478 MOESM11 ESM.xlsx-Del AA-TCGA-Unnamed 16 TEAD1

Organism: Homo sapiens
Source: Enrichr library Rummagene transcription factors
Set type: gene sets mined from supplementary tables of open-access papers
Resource: https://rummagene.com/

Genes (233):
ABHD14A ABHD14B ABHD6 ACOX2 ACTR8 ACY1 ADAMTS9 ALAS1 ALS2CL AMIGO3 AMT APEH APPL1 ARF4 ARHGEF3 ARIH2 ARL6IP5 ASB14 ATRIP ATXN7 BAP1 BSN CACNA1D CACNA2D2 CACNA2D3
CADPS CAMKV CAMP CCDC12 CCDC51 CCDC66 CCDC71 CCR1 CCR2 CCR3 CCR5 CCR9 CCRL2 CDC25A CDCP1 CDHR4 CELSR3 CFAP20DC CHDH CISH CLEC3B CNTN3 COL7A1 CSPG5 CXCR6
CYB561D2 DAG1 DALRD3 DCAF1 DCP1A DENND6A DHX30 DNAH1 DNAH12 DNASE1L3 DOCK3 DUSP7 EIF4E3 ELP6 EOGT ERC2 FAM107A FAM3D FBXW12 FEZF2 FHIT FLNB FOXP1 FRMD4B FYCO1
GLT8D1 GLYCTK GMPPB GNAI2 GNAT1 GNL3 GPR27 GPR62 GPX1 GRM2 GXYLT2 HEMK1 HESX1 HYAL1 HYAL2 HYAL3 IFRD2 IHO1 IL17RB IL17RD IMPDH2 INKA1 IP6K1 IP6K2 IQCF1
IQCF5 IQCF6 ITIH1 ITIH3 ITIH4 KBTBD8 KCTD6 KIF9 KLHDC8B KLHL18 LAMB2 LARS2 LIMD1 LMOD3 LRIG1 LRRC2 LRTM1 LSMEM2 LTF LZTFL1 MAGI1 MANF MAP4 MAPKAPK3 MITF
MON1A MST1 MST1L MST1R MUSTN1 MYL3 NBEAL2 NCKIPSD NDUFAF3 NEK4 NICN1 NISCH NME6 NPRL2 NT5DC2 P4HTM PARP3 PBRM1 PCBP4 PDE12 PDHB PDZRN3 PFKFB4 PHF7 PLXNB1
POC1A PPM1M PPP4R2 PRICKLE2 PRKAR2A PRKCD PROK2 PRSS50 PSMD6 PTH1R PTPN23 PTPRG PXK QRICH1 RAD54L2 RASSF1 RBM15B RBM5 RBM6 RFT1 RHOA RNF123 RPL29 RPP14 RRP9
RTP3 RYBP SACM1L SCAP SELENOK SEMA3B SEMA3F SEMA3G SETD2 SFMBT1 SHISA5 SHQ1 SLC25A20 SLC25A26 SLC26A6 SLC38A3 SLC6A20 SLMAP SMARCC1 SNTN SPCS1 SPINK8 STAB1 STIMATE SUCLG2
SYNPR TAFA1 TAFA4 TASOR TCTA TEX264 THOC7 TKT TLR9 TMA7 TMA7B TMEM115 TMEM158 TMEM89 TMF1 TMIE TNNC1 TRAIP TREX1 TUSC2 TWF2 UBA3 UBA7 UCN2 UQCC5
UQCRC1 USP19 USP4 WDR6 WDR82 WNT5A XCR1 ZMYND10

Study: PMC8046804
